# GOBP_PHOSPHOLIPASE_C_ACTIVATING_SEROTONIN_RECEPTOR_SIGNALING_PATHWAY

Organism: Mus musculus
Source: MSigDB 2026.2.Mm, GO biological process

phospholipase C-activating serotonin receptor signaling pathway

Members (9):
- Gna11 (guanine nucleotide binding protein, alpha 11)
- Gnaq (guanine nucleotide binding protein, alpha q polypeptide)
- Hrh1 (histamine receptor H1)
- Htr1b (5-hydroxytryptamine (serotonin) receptor 1B)
- Htr2a (5-hydroxytryptamine (serotonin) receptor 2A)
- Htr2b (5-hydroxytryptamine (serotonin) receptor 2B)
- Htr2c (5-hydroxytryptamine (serotonin) receptor 2C)
- Oxgr1 (oxoglutarate (alpha-ketoglutarate) receptor 1)
- Plcb3 (phospholipase C, beta 3)

Exact source: GO:0007208
